Gene set: PMC7068927-12885 2020 6709 MOESM1 ESM.docx-2-POU5F1 POU5F1
Species: Homo sapiens
Database: Enrichr library Rummagene transcription factors
Study: PMC7068927
Set type: gene sets mined from supplementary tables of open-access papers
Resource: https://rummagene.com/

Genes (38):
- PTGS2 (prostaglandin-endoperoxide synthase 2)
- PRF1 (perforin 1)
- PSMA4 (proteasome 20S subunit alpha 4)
- RAD51C (RAD51 paralog C)
- PTPRB (protein tyrosine phosphatase receptor type B)
- PRDM1 (PR/SET domain 1)
- PRKCD (protein kinase C delta)
- PRRX2 (paired related homeobox 2)
- PTPRT (protein tyrosine phosphatase receptor type T)
- POU6F2 (POU class 6 homeobox 2)
- PTPN11 (protein tyrosine phosphatase non-receptor type 11)
- RAD54B (RAD54 homolog B)
- PTPRD (protein tyrosine phosphatase receptor type D)
- PTEN (phosphatase and tensin homolog)
- RAD51B (RAD51 paralog B)
- PREB (prolactin regulatory element binding)
- PRKG2 (protein kinase cGMP-dependent 2)
- PRKDC (protein kinase, DNA-activated, catalytic subunit)
- RAD21 (RAD21 cohesin complex component)
- PRDM16 (PR/SET domain 16)
- RAD51D (RAD51 paralog D)
- PTPRC (protein tyrosine phosphatase receptor type C)
- PPM1D (protein phosphatase, Mg2+/Mn2+ dependent 1D)
- PTPN3 (protein tyrosine phosphatase non-receptor type 3)
- PPP2R1A (protein phosphatase 2 scaffold subunit Aalpha)
- PTPRK (protein tyrosine phosphatase receptor type K)
- RAD51 (RAD51 recombinase)
- PRPF8 (pre-mRNA processing factor 8)
- PTPN2 (protein tyrosine phosphatase non-receptor type 2)
- PRKAR1A (protein kinase cAMP-dependent type I regulatory subunit alpha)
- PRRX1 (paired related homeobox 1)
- PSEN1 (presenilin 1)
- PTPN1 (protein tyrosine phosphatase non-receptor type 1)
- PPFIBP1 (PPFIB scaffold protein 1)
- PTCH1 (patched 1)
- PRKAA1 (protein kinase AMP-activated catalytic subunit alpha 1)
- PPP2R2A (protein phosphatase 2 regulatory subunit Balpha)
- RAD50 (RAD50 double strand break repair protein)
